Enterobacteria phage P21: curated Gene Ontology annotations
Source: UniProt-GOA
Evidence codes: IDA direct assay; IMP mutant phenotype; IPI physical interaction; ISS sequence or structural similarity

identical protein binding (molecular function, GO:0042802)
- S (Antiholin): enables, IPI with UniProtKB:P27360 PMID:17172454; enables, IPI with UniProtKB:P27360 PMID:19861547

pore-forming activity (molecular function, GO:0140911)
- S: enables, IDA PMID:10361276

viral release from host cell by cytolysis (biological process, GO:0044659)
- S: involved in, IDA PMID:10361276

viral release via disruption of host outer membrane (biological process, GO:0090680)
- Rz (Spanin, inner membrane subunit): involved in, IMP PMID:22904283

host cell cytoplasm (cellular component, GO:0030430)
- 1 (Terminase, small subunit): located in, ISS

host cell plasma membrane (cellular component, GO:0020002)
- Rz1 (Spanin, outer lipoprotein subunit): located in, ISS
- S: located in, ISS
